Organism: Homo sapiens
Source: DSigDB
Evidence: kinase inhibitor profiling, LINCS panel

Targets (142):
- RET (ret proto-oncogene): 0.0% of control activity at 1uM
- MAP3K11 (mitogen-activated protein kinase kinase kinase 11): 0.3% of control activity at 1uM
- STK24 (serine/threonine kinase 24): 7.2% of control activity at 1uM
- ROS1 (ROS proto-oncogene 1, receptor tyrosine kinase): 0.9% of control activity at 1uM
- STK33 (serine/threonine kinase 33): 1.0% of control activity at 1uM
- MINK1 (misshapen like kinase 1): 7.2% of control activity at 1uM
- MELK (maternal embryonic leucine zipper kinase): 4.8% of control activity at 1uM
- JAK1 (Janus kinase 1): 0.0% of control activity at 1uM; 0.9% of control activity at 1uM
- MAP3K9 (mitogen-activated protein kinase kinase kinase 9): 0.2% of control activity at 1uM
- PAK4 (p21 (RAC1) activated kinase 4): 5.2% of control activity at 1uM
- MAP3K7 (mitogen-activated protein kinase kinase kinase 7): 5.8% of control activity at 1uM
- AAK1 (AP2 associated kinase 1): 5.7% of control activity at 1uM
- FGFR1 (fibroblast growth factor receptor 1): 0.5% of control activity at 1uM
- ABL1 (ABL proto-oncogene 1, non-receptor tyrosine kinase): 4.0% of control activity at 1uM; 14.0% of control activity at 1uM
- NUAK1 (NUAK family kinase 1): 0.1% of control activity at 1uM
- CLK1 (CDC like kinase 1): 3.2% of control activity at 1uM
- TNK2 (tyrosine kinase non receptor 2): 0.2% of control activity at 1uM
- TIE1 (tyrosine kinase with immunoglobulin like and EGF like domains 1): 1.0% of control activity at 1uM
- BMP2K (BMP2 inducible kinase): 0.2% of control activity at 1uM
- LCK (LCK proto-oncogene, Src family tyrosine kinase): 0.4% of control activity at 1uM
- DDR1 (discoidin domain receptor tyrosine kinase 1): 6.7% of control activity at 1uM
- TEC (tec protein tyrosine kinase): 7.2% of control activity at 1uM
- MAP2K2 (mitogen-activated protein kinase kinase 2): 0.0% of control activity at 1uM
- CDC42BPG (CDC42 binding protein kinase gamma): 0.2% of control activity at 1uM
- DAPK1 (death associated protein kinase 1): 0.5% of control activity at 1uM
- KIT (KIT proto-oncogene, receptor tyrosine kinase): 0.9% of control activity at 1uM; 3.8% of control activity at 1uM; 10.0% of control activity at 1uM; 0.4% of control activity at 1uM
- DAPK2 (death associated protein kinase 2): 3.0% of control activity at 1uM
- BMPR2 (bone morphogenetic protein receptor type 2): 3.4% of control activity at 1uM
- ABL2 (ABL proto-oncogene 2, non-receptor tyrosine kinase): 2.5% of control activity at 1uM
- PAK5 (p21 (RAC1) activated kinase 5): 0.8% of control activity at 1uM
- GAK (cyclin G associated kinase): 1.6% of control activity at 1uM
- INSR (insulin receptor): 0.0% of control activity at 1uM
- FYN (FYN proto-oncogene, Src family tyrosine kinase): 0.9% of control activity at 1uM
- RPS6KA1 (ribosomal protein S6 kinase A1): 5.9% of control activity at 1uM
- PLK4 (polo like kinase 4): 1.8% of control activity at 1uM
- BTK (Bruton tyrosine kinase): 0.6% of control activity at 1uM
- MAP2K3 (mitogen-activated protein kinase kinase 3): 7.0% of control activity at 1uM
- STK16 (serine/threonine kinase 16): 1.6% of control activity at 1uM
- STK17A (serine/threonine kinase 17a): 0.1% of control activity at 1uM
- MAP4K3 (mitogen-activated protein kinase kinase kinase kinase 3): 2.0% of control activity at 1uM
- SLK (STE20 like kinase): 1.6% of control activity at 1uM
- MARK1 (microtubule affinity regulating kinase 1): 14.0% of control activity at 1uM
- ACVRL1 (activin A receptor like type 1): 10.0% of control activity at 1uM
- SRPK1 (SRSF protein kinase 1): 0.0% of control activity at 1uM
- MAP4K5 (mitogen-activated protein kinase kinase kinase kinase 5): 0.3% of control activity at 1uM
- NUAK2 (NUAK family kinase 2): 4.0% of control activity at 1uM
- CAMK1 (calcium/calmodulin dependent protein kinase I): 8.8% of control activity at 1uM
- ACVR1 (activin A receptor type 1): 2.6% of control activity at 1uM
- FRK (fyn related Src family tyrosine kinase): 1.8% of control activity at 1uM
- PHKG1 (phosphorylase kinase catalytic subunit gamma 1): 7.4% of control activity at 1uM
- NTRK2 (neurotrophic receptor tyrosine kinase 2): 0.0% of control activity at 1uM
- MARK3 (microtubule affinity regulating kinase 3): 1.2% of control activity at 1uM
- CDC42BPB (CDC42 binding protein kinase beta): 13.0% of control activity at 1uM
- RPS6KA6 (ribosomal protein S6 kinase A6): 3.4% of control activity at 1uM
- PRKAA2 (protein kinase AMP-activated catalytic subunit alpha 2): 7.8% of control activity at 1uM
- NTRK1 (neurotrophic receptor tyrosine kinase 1): 0.0% of control activity at 1uM
- PKN1 (protein kinase N1): 2.6% of control activity at 1uM
- CLK4 (CDC like kinase 4): 4.6% of control activity at 1uM
- NEK6 (NIMA related kinase 6): 0.1% of control activity at 1uM
- SRPK3 (SRSF protein kinase 3): 5.6% of control activity at 1uM
- MAP3K3 (mitogen-activated protein kinase kinase kinase 3): 6.0% of control activity at 1uM
- PRKAA1 (protein kinase AMP-activated catalytic subunit alpha 1): 5.4% of control activity at 1uM
- SBK3 (SH3 domain binding kinase family member 3): 8.6% of control activity at 1uM
- ITK (IL2 inducible T cell kinase): 3.6% of control activity at 1uM
- PDGFRB (platelet derived growth factor receptor beta): 1.8% of control activity at 1uM
- NTRK3 (neurotrophic receptor tyrosine kinase 3): 0.0% of control activity at 1uM
- SYK (spleen associated tyrosine kinase): 0.3% of control activity at 1uM
- CLK2 (CDC like kinase 2): 3.1% of control activity at 1uM
- FLT4 (fms related receptor tyrosine kinase 4): 1.8% of control activity at 1uM
- LTK (leukocyte receptor tyrosine kinase): 0.3% of control activity at 1uM
- PHKG2 (phosphorylase kinase catalytic subunit gamma 2): 6.4% of control activity at 1uM
- MAP4K4 (mitogen-activated protein kinase kinase kinase kinase 4): 2.4% of control activity at 1uM
- AURKB (aurora kinase B): 1.2% of control activity at 1uM
- FER (FER tyrosine kinase): 2.7% of control activity at 1uM
- MET (MET proto-oncogene, receptor tyrosine kinase): 1.3% of control activity at 1uM
- PAK3 (p21 (RAC1) activated kinase 3): 5.1% of control activity at 1uM
- MARK2 (microtubule affinity regulating kinase 2): 2.2% of control activity at 1uM
- ANKK1 (ankyrin repeat and kinase domain containing 1): 2.5% of control activity at 1uM
- BLK (BLK proto-oncogene, Src family tyrosine kinase): 0.2% of control activity at 1uM
- MAP4K2 (mitogen-activated protein kinase kinase kinase kinase 2): 11.0% of control activity at 1uM
- IKBKE (inhibitor of nuclear factor kappa B kinase subunit epsilon): 5.4% of control activity at 1uM
- YES1 (YES proto-oncogene 1, Src family tyrosine kinase): 1.8% of control activity at 1uM
- PIP4K2B (phosphatidylinositol-5-phosphate 4-kinase type 2 beta): 3.8% of control activity at 1uM
- TXK (TXK tyrosine kinase): 7.0% of control activity at 1uM
- JAK2 (Janus kinase 2): 0.8% of control activity at 1uM
- MYLK (myosin light chain kinase): 12.0% of control activity at 1uM
- FLT3 (fms related receptor tyrosine kinase 3): 0.1% of control activity at 1uM; 0.3% of control activity at 1uM; 0.0% of control activity at 1uM
- ULK2 (unc-51 like autophagy activating kinase 2): 6.2% of control activity at 1uM
- PRKG1 (protein kinase cGMP-dependent 1): 1.8% of control activity at 1uM
- EGFR (epidermal growth factor receptor): 5.8% of control activity at 1uM; 8.8% of control activity at 1uM; 2.8% of control activity at 1uM; 6.1% of control activity at 1uM
- CSNK2A1 (casein kinase 2 alpha 1): 4.8% of control activity at 1uM
- MAP3K10 (mitogen-activated protein kinase kinase kinase 10): 8.8% of control activity at 1uM
- IGF1R (insulin like growth factor 1 receptor): 0.5% of control activity at 1uM
- EPHA8 (EPH receptor A8): 3.2% of control activity at 1uM
- INSRR (insulin receptor related receptor): 0.0% of control activity at 1uM
- MAP2K1 (mitogen-activated protein kinase kinase 1): 0.1% of control activity at 1uM
- EPHA5 (EPH receptor A5): 14.0% of control activity at 1uM
- SLC12A7 (solute carrier family 12 member 7): 6.6% of control activity at 1uM
- DAPK3 (death associated protein kinase 3): 2.2% of control activity at 1uM
- STK4 (serine/threonine kinase 4): 1.8% of control activity at 1uM
- EIF2AK4 (eukaryotic translation initiation factor 2 alpha kinase 4): 11.0% of control activity at 1uM
- FGFR3 (fibroblast growth factor receptor 3): 3.7% of control activity at 1uM; 2.6% of control activity at 1uM
- FLT1 (fms related receptor tyrosine kinase 1): 9.4% of control activity at 1uM
- RIOK3 (RIO kinase 3): 11.0% of control activity at 1uM
- FGR (FGR proto-oncogene, Src family tyrosine kinase): 1.8% of control activity at 1uM
- TNIK (TRAF2 and NCK interacting kinase): 1.0% of control activity at 1uM
- DCLK3 (doublecortin like kinase 3): 3.5% of control activity at 1uM
- TNK1 (tyrosine kinase non receptor 1): 0.6% of control activity at 1uM
- AURKC (aurora kinase C): 1.8% of control activity at 1uM
- STK11 (serine/threonine kinase 11): 7.0% of control activity at 1uM
- STK17B (serine/threonine kinase 17b): 0.5% of control activity at 1uM
- PTK2 (protein tyrosine kinase 2): 0.0% of control activity at 1uM
- PIP5K1A (phosphatidylinositol-4-phosphate 5-kinase type 1 alpha): 2.9% of control activity at 1uM
- EPHA3 (EPH receptor A3): 6.4% of control activity at 1uM
- ALK (ALK receptor tyrosine kinase): 0.3% of control activity at 1uM
- NEK7 (NIMA related kinase 7): 2.0% of control activity at 1uM
- MERTK (MER proto-oncogene, tyrosine kinase): 0.5% of control activity at 1uM
- HCK (HCK proto-oncogene, Src family tyrosine kinase): 0.8% of control activity at 1uM
- STK35 (serine/threonine kinase 35): 5.3% of control activity at 1uM
- PTK2B (protein tyrosine kinase 2 beta): 0.5% of control activity at 1uM
- LYN (LYN proto-oncogene, Src family tyrosine kinase): 2.2% of control activity at 1uM
- SRMS (src-related kinase lacking C-terminal regulatory tyrosine and N-terminal myristylation sites): 1.8% of control activity at 1uM
- EPHA7 (EPH receptor A7): 1.3% of control activity at 1uM
- RIOK1 (RIO kinase 1): 0.6% of control activity at 1uM
- JAK3 (Janus kinase 3): 1.0% of control activity at 1uM
- SRC (SRC proto-oncogene, non-receptor tyrosine kinase): 0.1% of control activity at 1uM
- ULK3 (unc-51 like kinase 3): 0.1% of control activity at 1uM
- CSK (C-terminal Src kinase): 14.0% of control activity at 1uM
- STK26 (serine/threonine kinase 26): 3.6% of control activity at 1uM
- FGFR4 (fibroblast growth factor receptor 4): 1.0% of control activity at 1uM
- PRKG2 (protein kinase cGMP-dependent 2): 6.6% of control activity at 1uM
- CDC42BPA (CDC42 binding protein kinase alpha): 6.5% of control activity at 1uM
- MAP3K12 (mitogen-activated protein kinase kinase kinase 12): 12.0% of control activity at 1uM
- NEK9 (NIMA related kinase 9): 1.6% of control activity at 1uM
- AXL (AXL receptor tyrosine kinase): 0.3% of control activity at 1uM
- FGFR2 (fibroblast growth factor receptor 2): 4.3% of control activity at 1uM
- TYK2 (tyrosine kinase 2): 0.9% of control activity at 1uM; 0.6% of control activity at 1uM
- MAP4K1 (mitogen-activated protein kinase kinase kinase kinase 1): 6.0% of control activity at 1uM
- STK3 (serine/threonine kinase 3): 0.1% of control activity at 1uM
- CSF1R (colony stimulating factor 1 receptor): 0.4% of control activity at 1uM
- IRAK3 (interleukin 1 receptor associated kinase 3): 4.6% of control activity at 1uM
- PAK6 (p21 (RAC1) activated kinase 6): 14.0% of control activity at 1uM

Compound: BMS-536924,KIN001-126
